Organism: Homo sapiens
Source: Enrichr library Rare Diseases GeneRIF Gene Lists
Set type: genes associated with a disease
Resource: https://www.ncbi.nlm.nih.gov/gene/about-generif

Genes (64):
DPP4 SOX11 FOXM1 SAMD9 CTNNBIP1 CXADR SMTN SERPINE1 FAM20A MMP7 SRF MCM5 MUC4 MKI67 AKT1 BCL6 APC NPY1R ALK ADAM12 BRAF ESR2 WT1 GLI1 FAP
ZIC1 CDKN1B SRC PDGFRB ROR2 TGFB1 CCN4 VEGFA L1CAM MDK NTRK1 MALAT1 SIRT1 STAT6 RB1 MDM2 GSK3B EPB41L3 CDH2 MCM7 FOSL1 ESR1 CTNNA1 TOP2A CDKN2A
CCN2 CDK4 PGR EGF CTNNB1 MUTYH TGFA S100A4 PCNA IGF2BP3 KIT RELA CCND1 MCM2

Gene list: Desmoid tumor
